# hexose transmembrane transport

Organism: Aspergillus nidulans FGSC A4
Source: Gene Ontology annotations
Aspect: biological process
Evidence codes: IEA electronic annotation

The process in which hexose is transported across a membrane. Hexoses are aldoses with a chain of six carbon atoms in the molecule.

Genes annotated directly (2):
- erg9 (bifunctional farnesyl-diphosphate farnesyltransferase/squalene synthase): involved in, IEA
- ANIA_08737 (glucose transporter mstA): involved in, IEA

Further genes annotated to more specific terms (2):
ANIA_05860, ANIA_06669

Identifier: GO:0008645
Parent terms: is a monosaccharide transmembrane transport
Child terms with annotated genes: mannose transmembrane transport (1); D-glucose transmembrane transport (2)
